# PMC9174176-41467 2022 30924 MOESM5 ESM.xlsx-OC3-SYMBOL ONECUT3

Organism: Homo sapiens
Source: Enrichr library Rummagene transcription factors
Set type: gene sets mined from supplementary tables of open-access papers
Resource: https://rummagene.com/

Genes (67):
- ABTB1 (ankyrin repeat and BTB domain containing 1)
- ADGRG1 (adhesion G protein-coupled receptor G1)
- ADRA2C (adrenoceptor alpha 2C)
- AHDC1 (AT-hook DNA binding motif containing 1)
- ANKH (ANKH inorganic pyrophosphate transport regulator)
- ANKS1B (ankyrin repeat and sterile alpha motif domain containing 1B)
- APP (amyloid beta precursor protein)
- ARHGEF17 (Rho guanine nucleotide exchange factor 17)
- ARRDC3 (arrestin domain containing 3)
- ASXL3 (ASXL transcriptional regulator 3)
- ATP10D (ATPase phospholipid transporting 10D (putative))
- ATP2B2 (ATPase plasma membrane Ca2+ transporting 2)
- CAST (calpastatin)
- CELF4 (CUGBP Elav-like family member 4)
- DIPK2A (divergent protein kinase domain 2A)
- DNAJC5B (DnaJ heat shock protein family (Hsp40) member C5 beta)
- EPHA3 (EPH receptor A3)
- EPHA6 (EPH receptor A6)
- EPHB1 (EPH receptor B1)
- FAM120B (family with sequence similarity 120 member B)
- FAM170A (family with sequence similarity 170 member A)
- FAM171B (family with sequence similarity 171 member B)
- FAT1 (FAT atypical cadherin 1)
- GADD45G (growth arrest and DNA damage inducible gamma)
- GEM (GTP binding protein overexpressed in skeletal muscle)
- GRAMD1B (GRAM domain containing 1B)
- GUCY1A2 (guanylate cyclase 1 soluble subunit alpha 2)
- HHIP (hedgehog interacting protein)
- HS3ST5 (heparan sulfate-glucosamine 3-sulfotransferase 5)
- ITGA6 (integrin subunit alpha 6)
- MCF2L (MCF.2 cell line derived transforming sequence like)
- MEGF10 (multiple EGF like domains 10)
- MICOS10 (mitochondrial contact site and cristae organizing system subunit 10)
- MTPN (myotrophin)
- NEGR1 (neuronal growth regulator 1)
- NFIB (nuclear factor I B)
- NRXN1 (neurexin 1)
- NTM (neurotrimin)
- PAPPA2 (pappalysin 2)
- PODXL (podocalyxin like)
- PTPN14 (protein tyrosine phosphatase non-receptor type 14)
- PTPRU (protein tyrosine phosphatase receptor type U)
- RAB27B (RAB27B, member RAS oncogene family)
- RALB (RAS like proto-oncogene B)
- RGMB (repulsive guidance molecule BMP co-receptor b)
- RND3 (Rho family GTPase 3)
- SGCZ (sarcoglycan zeta)
- SKOR1 (SKI family transcriptional corepressor 1)
- SLAMF8 (SLAM family member 8)
- SLC35F1 (solute carrier family 35 member F1)
- SLCO2B1 (solute carrier organic anion transporter family member 2B1)
- SMARCA2 (SWI/SNF related BAF chromatin remodeling complex subunit ATPase 2)
- SORL1 (sortilin related receptor 1)
- SPRY4 (sprouty RTK signaling antagonist 4)
- STXBP6 (syntaxin binding protein 6)
- TACR3 (tachykinin receptor 3)
- TENM2 (teneurin transmembrane protein 2)
- TFEC (transcription factor EC)
- THEM4 (thioesterase superfamily member 4)
- TM4SF1 (transmembrane 4 L six family member 1)
- TRPC7 (transient receptor potential cation channel subfamily C member 7)
- TSPAN5 (tetraspanin 5)
- UBE2E1 (ubiquitin conjugating enzyme E2 E1)
- UNC5CL (unc-5 family C-terminal like)
- VEPH1 (ventricular zone expressed PH domain containing 1)
- VIPR1 (vasoactive intestinal peptide receptor 1)
- ZNF608 (zinc finger protein 608)

Study: PMC9174176
